Gene set: TDOTT
Species: Homo sapiens
Database: Harmonizome dataset DepMap CRISPR Gene Dependency
Description: Esophageal Squamous Cell Carcinoma cell line (Cancer Dependency Map)
Link: https://depmap.org/portal/cell_line/ACH-000561
Set type: cell line
Association: gene-cell line associations by sensitivity of cell line to gene knockdown
Measurement: relative cell proliferation

Genes (1108):
BBS4, PTPN22, DEFB113, ZNF808, FMO3, CPO, IL13RA2, RANBP3L, CCDC112, L1TD1, TSPAN2, OMD, CCSER2, BCL2L15, MINPP1, PLCZ1, PHF20L1, NPHP3, ZNF708, CSN1S1, HEXB, YIPF4, CEACAM5, ZNF616, TUT4,
HELLS, NCK1, BMX, CCNYL1, PRG2, PPDPFL, CEACAM7, S100A10, ADGRF5, CMC2, GUCA1C, LMNTD1, DEF6, NEMP2, CD2, KCTD18, CFAP43, ART3, SLCO1B1, ABCC9, NGF, CLEC9A, CXorf66, CD36, AGR3,
RSBN1, SPANXN4, KBTBD7, MOB1A, TMEM68, PRKCQ, MYL12B, NHLH2, TLL1, PLIN2, CARD8, LIPK, RNF17, CYP3A43, SAMD13, IL26, PHTF1, TCEAL4, ZNF700, TBC1D25, SYCP1, GPRIN3, TDRKH, SMYD3, RBM11,
SCN7A, ITPR2, ROR2, TMEM17, HLA-DQA2, RP2, GPR183, TPCN2, TC2N, DNAI7, BMPR2, ZNF534, KLHL42, ZNF75D, IFTAP, GADL1, MRGPRX2, CHD1L, CSTA, ANO3, VSIR, RAB41, FAM174B, AP4B1, DYNLL2,
BMAL2, CCDC70, FAM216B, XPA, ZNF624, AGER, TRIM33, SLC43A3, DLGAP3, ZNF345, FLRT3, STYXL1, ATG2B, CIB3, PLEKHO1, AGGF1, IL36B, ZSCAN4, GPD1, ZNF780A, CTNNA2, AOPEP, ADGRF1, DSC2, RFX6,
KIF4B, RIIAD1, C6orf62, TRMT10A, UBE2Q2, MCTS1, YY1AP1, SPATS2L, DNTT, KCNH5, SIKE1, CCNT2, MAPK10, LYPD4, EFHC1, APIP, ARSJ, SEC14L1, ACSM1, GLOD4, ANKMY2, IL4, EFHC2, LAT2, RNASE12,
NPR1, LRRTM1, TIMP1, ANKS1B, NDFIP1, SLCO3A1, C11orf21, KLRC3, EYA1, EPGN, TFCP2, KLHL32, ADAMTS20, MKLN1, FBLN2, WDPCP, ADAMTS3, HEMGN, LYSMD2, PDE11A, ACAD11, STARD6, ZNF726, MRGPRD, TSHB,
ATXN1L, ATG2A, C2CD5, CALB1, LCORL, THSD4, VTCN1, M1AP, PSG6, CYP2R1, CIPC, DPF3, ATP8B2, KLRC1, ZSCAN21, CYTH3, YTHDC2, RTN4RL2, HIPK1, CHRNA5, STAP1, IFNAR1, BICD1, FDCSP, C1orf50,
HCFC2, REP15, RORC, SLC27A3, CACNA2D1, LY96, SLAMF6, GNAT3, EFNA4, CES3, PPP2R3A, METTL18, PLCXD2, BTG3, BBOF1, PIKFYVE, ZNF440, POGK, SPAG17, KRABD1, DHX57, MAGEA1, PVR, ZNF239, PRR23B,
ZNF230, FANK1, ZNF763, PCDHB10, RNF34, ZFP28, C14orf39, TRIM14, HIPK3, THEMIS, TMEM45A, IHH, GDF10, CLEC4E, NDP, PSENEN, DEUP1, NPFFR2, BZW1, HYDIN, KRT24, HRNR, FAM76A, UGT2A1, RNF141,
DMGDH, DLGAP4, GLUD2, PPIL3, PRSS53, FAM91A1, SPATA7, KLF10, GAD2, IL20, ARHGAP8, BSPRY, OXSR1, OCRL, MYH4, CDH1, ZNF232, MYOZ2, ZNF727, KPRP, CTSK, MYO1D, SLC35A1, KLRG1, SLC1A7,
ECM2, POMGNT2, ADAMTS6, EDF1, BPIFB4, DRP2, ZNF510, ZYG11A, TCEANC2, GLA, APPL1, CLHC1, TASOR2, TESK2, AZGP1, SCD5, DDX4, SPATA6, CCDC121, TMPRSS11D, CTTN, ZNF382, MEPE, ATAD2, UGT1A10,
SLC12A8, THBS3, ANP32B, RALGAPA2, ZFP41, GSDMC, MAGI3, IFIT1B, DTNB, ZNF45, SFTPD, GIPC2, CCDC117, NAA11, PEMT, ADAMTSL3, OGFOD1, FBXO34, CCR5, WBP2NL, SYP, PTH2R, FIMP1, MAP4K3, SCYL3,
NSUN7, ZHX1, MAPT, ACSM3, FNDC7, YIPF5, C2orf80, TMEM50B, GATAD1, SPATA18, JKAMP, CCT6B, LDHC, GLYAT, DNAJB11, C2orf76, NME5, COX7B2, FBP1, MRGPRX3, TDRD12, ARFGAP3, GPALPP1, EFCAB7, HIRIP3,
DOCK3, CHRDL2, LHX4, GMFB, RASGRP4, SLC6A5, CNTN1, PYGM, PIM1, CFAP100, CSN3, SULT1C3, NPY, GDPD3, CARNS1, DOP1A, GSTZ1, CEP57L1, PIGL, CEP89, LRFN4, ZNF585A, HIBCH, TSGA10, MVB12A,
MMP15, BMP5, RRP1B, EIF2A, CNPY1, C8orf34, ADGRE1, NME6, SIX3, PLCL1, GP9, LRRC28, DDX50, PRSS54, HIVEP3, PLPP2, ZBTB25, ADGRE5, B4GALT3, TRIM10, DTNA, CYP4F22, ASB14, GKN2, KBTBD12,
POLB, GNPDA2, FBXO10, KERA, MTMR1, GUCA2B, RRAS2, SPRYD7, SLCO4C1, ELAC1, ADIG, PIWIL1, DEFB126, FAM135A, PACS1, RRAGD, ALG5, PHKG2, P2RX3, SEC24C, VAT1L, KRT1, RXFP1, COL9A1, ITGAX,
PTHLH, FAR2, TRIM50, SLC25A2, RGL1, CLINT1, OOEP, HDGFL3, HEATR6, SLC26A4, FMOD, MEP1A, GRM8, OXNAD1, ACY3, MMAA, ZNF491, ERV3-1, DENND2C, IRAK1BP1, ZNF571, CD70, KANK2, APH1A, APOBEC3B,
BEND4, SPINK2, SULT6B1, GRIN2A, HDAC9, GKAP1, ETNPPL, COA1, ZFAND4, HSDL2, TDRD6, CYFIP1, BCHE, COX16, PRG3, KLF17, EMB, CLPB, LACC1, CHRNA9, OLFML3, TSSC4, NOTCH3, CSAD, VDAC2,
NUDT8, C15orf40, RGSL1, B3GNT2, PADI2, LELP1, HMGN5, HAAO, REEP3, CASP10, GFRA4, KLHDC1, ADAM15, NEK10, CCDC81, NSFL1C, DEFB118, PLXNB3, DHRS4, BMP15, PLAC1, ASB8, PLEKHA5, FAM168B, GABRA1,
UBAC2, AP5B1, ZNF652, ZFYVE9, ITGB8, CRHR1, PCCA, BIN2, CHIC2, ATF7IP2, ITGB3BP, BCL7C, VRTN, CFAP299, FGFR1OP2, SOX2, ITSN1, ARMC12, CCDC97, RBP1, ADAMTSL4, DOC2A, NLGN2, A2M, METTL9,
ARMC3, RNF212B, C7orf25, GPBP1L1, MAN1C1, KLK5, KCNMB3, GDF3, SSR3, COQ5, CEACAM6, SYDE1, ARMC1, DAPL1, C1orf54, SMCO2, SLCO1B3, TUBA4A, SLC33A1, ZNF48, ZNF235, TASOR, CASP3, MTIF2, ADAMTS1,
PRAMEF12, USP24, GDAP2, BZW2, ATP6V0E1, LYRM2, SYT11, ARL13B, TAS2R7, ACSF3, DYRK2, CTNND1, SLC16A6, ABCC2, VNN1, GPA33, GPHA2, ALPI, GSTA3, GNAI1, ASAP1, DNM3, ADH1A, FBXW7, GEN1,
FAM153A, RNF182, GMCL1, MTCP1, GLDC, LTF, PAQR8, NR1D2, BNC1, ZNF823, PLAGL1, UGT2B15, ZCCHC4, AOX1, TTC28, KCNK9, ZNF30, HSPA13, GDAP1, ECM1, SLC46A3, CD47, ROBO2, DCTPP1, S100A8,
MFAP3L, MRPS33, OOSP2, CDC42EP3, ZNF789, EPB41L1, ELAVL2, CXCL1, HTR3A, DYTN, CEP290, ABHD17B, PSAP, CXCR1, REST, TGM3, CNR1, C6orf47, PYROXD2, FSCB, DNAJC7, CXCL3, DLX4, CDKN3, SFTPA2,
RFX5, PDE1A, TMEM63C, GBA1, NELL2, TDRD9, CRY1, KCTD6, SCPEP1, UQCC2, KIF12, STX17, NRP1, N4BP2, ZNF486, TG, TDRD10, BLOC1S6, SNTG1, ARL6IP1, ZNF93, VTN, FAM169A, RAPGEF5, PCDHA13,
FBXO42, ATP2A1, SUCO, MTA3, THAP6, ARL1, DYSF, COL19A1, MITF, VNN2, PSME4, LCE4A, CCDC51, CYP2J2, MS4A13, RNASE8, PGR, IL1RAPL2, MANSC4, TCHH, ARPIN, SH2D4A, CIART, ASIC4, BPIFA2,
KLRF2, KRABD2, IFNA8, FGA, PTP4A1, BRD7, COL11A1, CUTC, FAM120A, PPP1R14A, CHRNA7, FKBP14, NRBF2, SIM1, TLR7, POPDC1, CDNF, HLA-DRB5, PNPLA8, KLF2, DCLRE1C, TMTC2, UQCC1, CEP57, NUMBL,
SEMA6D, RNF135, NRAS, CKM, CEBPG, ENOX1, ZNF791, MTRF1, MOAP1, ZNF280D, CFH, STAU1, TOM1L2, RWDD3, SLC26A3, GGT5, PHOSPHO1, ZSWIM3, SWAP70, ALDH1A1, LDHAL6A, CCDC30, ITGA10, CALM2, SLC43A1,
VAMP3, UBE2V2, TXNDC16, EXPH5, KRT222, PAM, OGFRL1, SHC1, CASK, KMT5B, COL5A1, TIMM17A, TEDDM1, TEKT4, CDK15, QPCT, TMEM250, ALKBH1, ENPP1, GATAD2B, C12orf42, IRF2, CCKAR, C19orf44, GAB4,
MRPL40, DHRS12, FADD, ZFPL1, NT5E, FAM3B, DPM1, KRT3, CA8, TTBK2, IDH1, P4HA1, L3MBTL4, WASF1, ANKRD34C, MICU1, THRAP3, GLG1, CAPN12, HAX1, C1QB, ODF1, RAD52, ZBTB24, NIPSNAP3B,
RASGRP2, CX3CR1, TSPAN6, CIDEA, ZCCHC14, F8, EFCAB13, KRTAP13-2, ISYNA1, NMNAT2, SHE, STAM, SLC22A17, LIPJ, UROC1, ATP5MJ, ANKRD28, MDGA2, MRPL44, HSPA4L, PCDHA12, SLC16A7, CNGA3, CCR1, IFT38,
UGT2B17, MPHOSPH8, KPLCE, ALDH16A1, CRELD2, CSRNP2, CERS1, ZNF566, NEDD9, CKAP2, MMP24, FEM1B, CIC, NCOR1, PKHD1, XKRX, CD34, EVX2, ADNP2, SIX6, EFCAB5, SIRT4, AS3MT, ODR4, CRYBA1,
ZBTB8B, ZNF280A, PIP4K2A, SEC16B, MRGPRF, MGAT4C, B4GALT4, ANTXRL, C5orf52, MEP1B, SPATA32, TMIGD1, GJB7, ZNF273, MAJIN, TBX10, NAP1L4, IQCB1, RAB12, PLEKHA8, KRTCAP2, ARHGAP26, IMMP1L, ALKBH3, SLC25A52,
HHIP, CD84, LYSET, BBS7, MROH7, THAP9, BCO1, CDC42EP2, PIERCE2, C7orf57, TMEM80, CHEK2, AKR1C2, IL17RD, NBEAL1, ANP32E, CTNNA1, PET117, STRADB, CCDC122, STBD1, HIKESHI, ACER3, SCGB3A2, ABCD3,
MYH11, POFUT1, PGM1, TXNIP, TMEM167A, HLTF, IER3IP1, CACNA1F, BGN, ZNF19, PANK2, CHRNA3, CAB39, KLF8, NFE2L2, RAB37, RRP8, LCE6A, FBXO44, UGCG, ACOT9, USP34, ZNF292, DCAF17, RAB20,
TNRC6A, AAMDC, HTR2A, NANP, ACER1, TXNDC8, CYP4Z1, PUS7L, RFC1, TP63, VANGL1, RNF123, TAS2R10, ADAM2, TMEM247, EFCAB3, HCRTR2, TPST1, KDR, FCER2, MS4A15, CCDC175, MAST2, LGI2, PIK3CB,
PDZD4, PRSS36, CDKL5, IL12RB2, TMEM171, ASCL5, CNOT12, ZNF99, ZNF793, SSR2, SLC7A9, PDZK1, PRSS27, SEC31A, SHC3, AEBP2, SLC35G2, OSMR, FZD7, BTBD1, ANKRD54, MATN4, GRK2, EIF4E1B, SPDYA,
MDH2, UTP14C, CCDC66, NDUFV1, YPEL4, MRPS18C, NTAN1, ACE2, PTGFRN, ZNF681, SPIN3, COA4, GPR19, PRKAA2, IFRD2, LIPA, PKN1, LRRC63, CIMIP2C, YBX3, MIX23, DLEC1, TTYH1, RGS16, MFSD6L,
TIGD4, SLC30A5, DGKH, CACNA2D4, TLR4, ENGASE, LRRC7, ACVR1, MLIP, FOXA3, BORCS8, ZSCAN25, USP25, EML6, NARS2, UFC1, LOXL4, PDSS1, RGCC, KEAP1, SLC7A10, GSTA5, ZSWIM2, PIGH, STK38,
REXO2, ZMYM6, STK33, TUFM, IKZF5, CACNB4, POLD4, CFAP206, CCR3, AADAC, ACACA, QPRT, FLG2, DEFB136, HEATR9, UGDH, TMEM165, PLD6, ASCC3, BEND6, PIH1D2, EML4, GPR18, EVI5, JCHAIN,
C9orf153, SYNCRIP, SPATA20, RILP, FBXO21, CACNG2, PRUNE1, TMEM87A, IRX6, FLNC, WDR88, CSDE1, MPDU1, ABCB11, ISCA1, CCDC38, SAT2, MSH6, MMP10, ATP8A1, CHMP1A, TUBG2, STXBP3, PCDHA2, CEP126,
CDK5RAP1, DHRS1, FAM228A, MTERF2, STT3A, LYPLA1, PCDHGA10, H4C8, PNRC2, ZNF493, AASDHPPT, CCL1, CHKB, TMBIM4, TOMM70, MTTP, CACNG6, TNIK, CEMIP, BMPR1A, CYSLTR2, PSMB9, SRGAP1, CPT1B, SNAPIN,
CRTC2, WDR5B, CLIP4, UBR2, RAB3D, CNPY2, ANKLE1, SLC40A1, CCDC61, ZNF778, KIF15, PCGF5, GRAMD2B, CD22, SREK1, LEPR, HPR, ENOPH1, NPTX1, PTBP2, C4orf51, DENND5B, PRKACA, SEMA3E, EEF1AKMT1,
KCNJ6, KRT79, ZNF860, RBSN, KRCC1, SPINK8, HTR2B, DZIP3
